Organism: Rattus norvegicus
Source: Gene Ontology annotations
Aspect: biological process
Further genes annotated only to more specific terms: 563
Evidence codes: IBA biological aspect of ancestor; IEA electronic annotation; IEP expression pattern; ISO sequence orthology; ISS sequence or structural similarity

Genes annotated directly (5):
- Capn3 (calpain 3): involved in, ISS; ISO
- Fxr1 (FMR1 autosomal homolog 1): involved in, IEA
- Hoxa2 (homeobox A2): involved in, ISO
- Myh4 (myosin heavy chain 4): involved in, IEP PMID:23709586
- Svil (supervillin): involved in, IEA

Genes annotated directly: acts upstream of or within, ISO (5):
- Ppif (peptidylprolyl isomerase F)
- Fkrp (fukutin related protein)
- Selenon (selenoprotein N)
- Col6a1 (collagen type VI alpha 1 chain)
- Ark2c (arkadia (RNF111) C-terminal like ring finger ubiquitin ligase 2C)

Genes annotated directly: involved in, IBA (7):
Pdlim1, Pdlim2, Pdlim3, Pdlim4, Pdlim5, Pdlim7, Prickle4

GO term: muscle structure development
The progression of a muscle structure over time, from its formation to its mature state. Muscle structures are contractile cells, tissues or organs that are found in multicellular organisms.
Identifier: GO:0061061
Parent terms: is a animal gross anatomical part developmental process
Child terms with annotated genes: muscle organ development (298); somatic muscle development (2); muscle cell differentiation (346); myoblast differentiation (52)
